# regulation of cyclin-dependent protein serine/threonine kinase activity involved in g1/s transition of mitotic cell cycle

Organism: Homo sapiens
Source: Harmonizome dataset GO Biological Process Annotations
Set type: biological process
Association: gene-biological process associations from curated gene annotations
Measurement: association by literature curation

Any process that controls the frequency, rate or extent of G1 cyclin-dependent protein serine/threonine kinase activity contributing to the G1/S transition of the cell cycle. (Gene Ontology, GO_0031657)

Genes (8):
ADAM17, AKT1, EGFR, FGF10, PKD1, PKD2, PTEN, RGCC

Link: http://amigo.geneontology.org/amigo/term/GO:0031657
